Organism: Sus scrofa
Source: Gene Ontology annotations
Aspect: molecular function
Evidence codes: IBA biological aspect of ancestor; IEA electronic annotation

Genes annotated directly (2):
- ADPRHL1 (ADP-ribosylhydrolase like 1): enables, IEA
- ADPRH: enables, IEA; IBA

GO term: ADP-ribosylarginine-[protein] hydrolase activity
Catalysis of the reactions: H2O + N(omega)-(ADP-D-ribosyl)-L-arginyl-[protein] = ADP-D-ribose + L-arginyl-[protein], and H2O + N(omega)-(ADP-D-ribosyl)-L-arginine = ADP-D-ribose + L-arginine.
Identifier: GO:0003875
Synonyms: ADP-ribosylarginine hydrolase activity; ADPribosylarginine hydrolase activity
Parent terms: is a hydrolase activity, hydrolyzing N-glycosyl compounds; is a catalytic activity, acting on a protein
